regulation of T cell differentiation in thymus
Macaca mulatta, Gene Ontology annotations

Any process that modulates the frequency, rate or extent of T cell differentiation in the thymus.

Identifier: GO:0033081
Synonyms: regulation of thymic T cell differentiation; regulation of thymocyte cell differentiation; regulation of thymocyte differentiation
Parent terms: is a regulation of T cell differentiation
Regulates: regulates T cell differentiation in thymus
Child terms with annotated genes: negative regulation of T cell differentiation in thymus (5); positive regulation of T cell differentiation in thymus (4); regulation of positive thymic T cell selection (2)
Aspect: biological process
Evidence codes: IEA electronic annotation

Genes annotated directly (1):
- CLPTM1 (CLPTM1 regulator of GABA type A receptor forward trafficking): involved in, IEA

Further genes annotated to more specific terms (10):
- FOXN1 (forkhead box N1)
- FOXJ1 (forkhead box J1)
- IHH (Indian hedgehog signaling molecule)
- TMEM131L (transmembrane 131 like)
- ZC3H8 (zinc finger CCCH-type containing 8)
- VNN1 (vanin 1)
- SHH (sonic hedgehog signaling molecule)
- TOX (thymocyte selection associated high mobility group box)
- BMP4 (bone morphogenetic protein 4)
- RASGRP1 (RAS guanyl releasing protein 1)
